pyroptotic inflammatory response
Xenopus tropicalis, Gene Ontology annotations

A gasdermin-dependent inflammatory response that is associated with the generation of pyrogenic mediators such as IL-1beta and IL-18. Gasdermins are activated by caspase-1 or caspase-4/11, or by certain granzymes. In some, but not all cells, it can lead to pyroptotic programmed cell death.

Identifier: GO:0070269
Parent terms: is a inflammatory response
Child terms with annotated genes: pyroptotic cell death (1)
Aspect: biological process
Evidence codes: IBA biological aspect of ancestor

Genes annotated directly (2):
- LOC116406436: involved in, IBA
- naip (NLR family apoptosis inhibitory protein): involved in, IBA

Further genes annotated to more specific terms (1):
ninj1
